MAGEA8 (Homo sapiens): relations recorded in curated interaction databases

MAGEA8 interacts with ACAD10 (BioGRID) [PMID 33961781]; ADAR (BioGRID) [PMID 33961781]; ADIPOR1 (BioGRID) [PMID 33961781]; AIG1 (BioGRID) [PMID 33961781]; APOOL (BioGRID) [PMID 33961781]; ARF5 (BioGRID) [PMID 33961781]; ARHGEF40 (BioGRID) [PMID 33961781]; ATG2B (BioGRID) [PMID 33961781]; ATP5MJ (BioGRID) [PMID 33961781]; BCS1L (BioGRID) [PMID 33961781]; BDH1 (BioGRID) [PMID 33961781]; BEX5 (IntAct/BioGRID) [PMID 25416956, 29892012, 31515488]; C1orf159 (BioGRID) [PMID 33961781]; CCDC59 (IntAct/BioGRID) [PMID 32296183]; CHCHD6 (BioGRID) [PMID 33961781]; CHTF18 (BioGRID) [PMID 33961781]; COA1 (BioGRID) [PMID 33961781]; COQ8B (BioGRID) [PMID 33961781]; COX11 (BioGRID) [PMID 33961781]; CPT1A (BioGRID) [PMID 33961781]; CTDSPL (BioGRID) [PMID 33961781]; CYB5R1 (BioGRID) [PMID 33961781]; CYBA (BioGRID) [PMID 33961781]; DCP1B (BioGRID) [PMID 33961781]; DNAJC19 (BioGRID) [PMID 33961781].
MAGEA8 interacts with DOT1L (BioGRID) [PMID 33961781]; ECPAS (BioGRID) [PMID 33961781]; EFNB1 (BioGRID) [PMID 33961781]; EFNB3 (BioGRID) [PMID 33961781]; EPHA4 (BioGRID) [PMID 33961781]; EXD2 (BioGRID) [PMID 33961781]; FASTKD3 (BioGRID) [PMID 33961781]; FOXD2 (BioGRID) [PMID 33961781]; FOXF1 (BioGRID) [PMID 33961781]; GALNT11 (BioGRID) [PMID 33961781]; GATB (BioGRID) [PMID 33961781]; GCA (IntAct/BioGRID) [PMID 25416956, 29892012, 31515488, 32296183]; GFPT2 (BioGRID) [PMID 33961781]; GK (BioGRID) [PMID 33961781]; GPRIN1 (BioGRID) [PMID 33961781]; H2BC21 (IntAct/BioGRID) [PMID 30021884]; HACD2 (BioGRID) [PMID 33961781]; HELLS (BioGRID) [PMID 33961781]; HOOK3 (BioGRID) [PMID 33961781]; HSD17B11 (BioGRID) [PMID 33961781]; HSD17B7 (BioGRID) [PMID 33961781]; HUS1 (BioGRID) [PMID 33961781]; IMMT (BioGRID) [PMID 33961781]; INTS5 (BioGRID) [PMID 33961781]; KIRREL1 (BioGRID) [PMID 33961781].
MAGEA8 interacts with KSR1 (BioGRID) [PMID 33961781]; LAMP2 (IntAct) [PMID 32814053]; LMBRD2 (BioGRID) [PMID 33961781]; LMO2 (IntAct/BioGRID) [PMID 25416956]; LXN (IntAct/BioGRID) [PMID 25416956]; MAGEA3 (BioGRID) [PMID 31267705]; MAGEA4 (BioGRID) [PMID 33961781]; MAGEB4 (IntAct/BioGRID) [PMID 25416956]; MAN1A2 (BioGRID) [PMID 33961781]; MCL1 (BioGRID) [PMID 33961781]; MCU (BioGRID) [PMID 33961781]; MELK (BioGRID) [PMID 33961781]; METTL15 (BioGRID) [PMID 33961781]; MFN1 (BioGRID) [PMID 33961781]; MICU1 (BioGRID) [PMID 33961781]; MICU2 (BioGRID) [PMID 33961781]; MLH1 (IntAct/BioGRID) [PMID 25910212, 27229929, 32296183]; MLLT10 (BioGRID) [PMID 33961781]; MLLT6 (BioGRID) [PMID 33961781]; MOGS (BioGRID) [PMID 33961781]; MPC2 (BioGRID) [PMID 33961781]; MRC2 (BioGRID) [PMID 33961781]; MSI2 (BioGRID) [PMID 33961781]; MT-ND1 (BioGRID) [PMID 33961781]; MTARC1 (BioGRID) [PMID 33961781].
MAGEA8 interacts with MTFP1 (BioGRID) [PMID 33961781]; MTNAP1 (BioGRID) [PMID 33961781]; MTUS2 (IntAct/BioGRID) [PMID 25416956]; MTX1 (BioGRID) [PMID 33961781]; MTX3 (BioGRID) [PMID 33961781]; MYBBP1A (BioGRID) [PMID 33961781]; MYO19 (BioGRID) [PMID 33961781]; NAV1 (BioGRID) [PMID 33961781]; NDUFA3 (BioGRID) [PMID 33961781]; NDUFC2 (BioGRID) [PMID 33961781]; NOMO1 (BioGRID) [PMID 33961781]; NR2F2 (BioGRID) [PMID 33961781]; NSUN3 (BioGRID) [PMID 33961781]; ORMDL1 (BioGRID) [PMID 33961781]; ORMDL3 (BioGRID) [PMID 33961781]; PAM16 (BioGRID) [PMID 33961781]; PCDH9 (BioGRID) [PMID 33961781]; PEX16 (BioGRID) [PMID 33961781]; PKD2 (IntAct/BioGRID) [PMID 25416956, 29892012]; PLEKHH3 (BioGRID) [PMID 33961781]; PNO1 (BioGRID) [PMID 33961781]; POMK (BioGRID) [PMID 33961781]; PRKDC (BioGRID) [PMID 33961781]; PTGES2 (BioGRID) [PMID 33961781]; RAB3B (BioGRID) [PMID 33961781].
MAGEA8 interacts with RBM14 (BioGRID) [PMID 33961781]; RNF167 (BioGRID) [PMID 33961781]; RTL8C (BioGRID) [PMID 33961781]; SATB1 (BioGRID) [PMID 33961781]; SATB2 (BioGRID) [PMID 33961781]; SERAC1 (BioGRID) [PMID 33961781]; SFXN3 (BioGRID) [PMID 33961781]; SH3GLB1 (IntAct) [PMID 32814053]; SIMC1 (BioGRID) [PMID 33961781]; SLC25A14 (BioGRID) [PMID 33961781]; SLC25A15 (BioGRID) [PMID 33961781]; SLC25A17 (BioGRID) [PMID 33961781]; SLC25A24 (BioGRID) [PMID 33961781]; SLC25A25 (BioGRID) [PMID 33961781]; SLC25A30 (BioGRID) [PMID 33961781]; SLC25A6 (BioGRID) [PMID 33961781]; SLC26A2 (BioGRID) [PMID 33961781]; SMPD4 (BioGRID) [PMID 33961781]; SPRYD7 (BioGRID) [PMID 33961781]; SRPRA (BioGRID) [PMID 33961781]; STX17 (BioGRID) [PMID 33961781]; SURF1 (BioGRID) [PMID 33961781]; TDRD7 (BioGRID) [PMID 21516116]; TGOLN2 (BioGRID) [PMID 33961781]; TIMM17A (BioGRID) [PMID 33961781].
MAGEA8 interacts with TIMM29 (BioGRID) [PMID 33961781]; TMEM126B (BioGRID) [PMID 33961781]; TMEM161B (BioGRID) [PMID 33961781]; TMEM164 (BioGRID) [PMID 33961781]; TRIM67 (BioGRID) [PMID 36215168]; TTC28 (BioGRID) [PMID 33961781]; TUBA1C (BioGRID) [PMID 33961781]; TUBA4A (BioGRID) [PMID 33961781]; TUBB8 (BioGRID) [PMID 33961781]; TUBGCP3 (BioGRID) [PMID 33961781]; UBE3A (IntAct/BioGRID) [PMID 24722188]; UCKL1 (BioGRID) [PMID 33961781]; UQCRQ (BioGRID) [PMID 33961781]; USP30 (BioGRID) [PMID 33961781]; VMP1 (BioGRID) [PMID 33961781]; WDFY3 (BioGRID) [PMID 33961781]; WT1 (IntAct/BioGRID) [PMID 27229929]; XPR1 (BioGRID) [PMID 33961781]; ZDHHC18 (BioGRID) [PMID 33961781]; ZNF221 (IntAct/BioGRID) [PMID 32296183]; ZNF224 (IntAct/BioGRID) [PMID 32296183]; ZNF417 (IntAct/BioGRID) [PMID 32296183].